# JHH1

Organism: Homo sapiens
Source: Harmonizome dataset CCLE Cell Line Gene Expression Profiles
Set type: cell line
Association: gene-cell line associations by differential expression of gene across cell lines
Measurement: gene expression by microarray

cell line derived from liver (Cancer Cell Line Encyclopedia)

High expression (390):
KCNG3, ADGRF2P, TNFRSF10C, LOC100505776, CLDN19, HMGCR, FABP3, PAPOLA, PTGS1, DMAC2, FBXO8, ANK3, TMEM52, LOC100506271, DSEL, TUT7, CPA6, LINC00472, GPRC5B, MECOM, SOD3, DELEC1, HIBADH, TLE1, ATRN,
TMEM184B, SOX17, MTA3, HOXD1, CHRNB3, ORMDL2, RGR, GPR20, HM13, TOR2A, PAQR7, PCSK5, CCDC134, LOC389906, PLD3, CERCAM, LOC100505650, CAPS, FIGLA, DDX52, RASSF7, LIMK2, RPS19, CDR2L, UGT1A6,
MAMDC2, FOXJ1, PLTP, PSORS1C3, TRAV24, DAPK1, CD300LD-AS1, NIPSNAP1, INTS11, B3GALT6, NUP210P1, GALNT11, DAPK1-IT1, GDF11, DNAJB13, PHLDA3, SETD3, RAB42, HILPDA, AGRN, FOLR3, KIAA0513, PRKCZ, MFHAS1, SDF4,
LGI2, COL18A1, EPS8L2, LGSN, RXFP1, CDKL5, VWA1, LAMA3, NUP210L, GSK3A, MOGAT1, SMIM5, TNFRSF10D, TMPRSS4, CCNE1, TNNI3, BRAF, POFUT1, PPFIBP1, MSANTD1, GPR146, MROH9, SLC35F5, VAX2, HNMT,
ALDH6A1, HAGLR, OSER1, GGT7, CYREN, RIMKLB, MT1F, MICALL1, TOB2, HSPA2, AURKAIP1, HYAL1, DEPDC1B, FDXR, TTC41P, RABAC1, SARDH, KLK13, GPBAR1, SEMA3D, NECAB3, FOLR1, NEDD9, MACROD2, PNMA1,
MSRB1, NUDT18, OR5E1P, SCGB3A2, PORCN, FER1L6-AS1, AP2A2, MOAP1, GH2, RASGEF1A, ERVMER34-1, MYNN, THRB, LOC574538, KAZN, C1orf159, TAAR2, PACSIN1, LACRT, KIF21A, VCAN, TMEM139, PRSS37, LINC00615, SEMA3G,
SMURF1, ZDHHC7, PDCL2, DEGS1, VWA5B2, FLNB-AS1, EPX, LOC100506431, RBP4, PLEKHG5, ERLN, ANGPTL2, KAAG1, PCDH20, LOC727944, DNASE1L2, EDN2, IL6R, HSPG2, ZBTB10, REXO4, ALG12, SYCE3, KNDC1, LOC148413,
LBP, WWTR1, TCTN3, KCNJ9, GRHPR, GALK1, CCDC51, PUSL1, F11R, CAPN9, GLUD2, MCFD2, WNT7A, CALB1, GNS, KNG1, SLC28A2, B4GALNT3, NR6A1, ANXA4, LINC00486, HNF1B, CEP44, CYP2C18, OTUD1,
MED25, DCDC2, EPS8L1, KCNK2, ISYNA1, FBXO42, ZNF444, KIZ, IL18, ADAM5, FAAP20, PNPLA2, DRC2, RAB3IL1, SIRT4, ADRA1A, ADD3, APOA1, LETM2, LOC100652911, POU5F1P3, ZDHHC24, ANO7, RSPO4, ADAM29,
PTK7, MAGIX, GGN, DENND5B, MTM1, DEFB126, FMO4, SLC6A12, SIRT2, TAF7L, BCAM, SSU72, CP, AP2M1, TRPV5, RAB24, PNKP, PYY, TNFRSF18, PET117, ARMC3, AGPAT2, FAM131A, ZNF385D, SLC60A1,
CABP4, TMEM86A, RNF133, RASL11B, SOX5, FAM47B, GP6, LY6S-AS1, SDHB, ARF3, TNNC1, KHDC1L, ALDH1A2, CNGB3, RGS14, MBNL3, DYNLT2, CFAP126, CDK20, CLEC1B, CSN1S1, SLC16A5, LAMC1, CCNG2, ZFYVE9,
RGS10, RNF180, CD7, KCNQ2, ABCB6, PLA2G15, ADAM2, LOC100130502, YPEL4, TXNDC12, CYB5R3, ELP3, EVA1B, CLSTN1, FCN3, AK7, PAX8, NECTIN3-AS1, LOC286114, PLCB4, S100G, SLC29A3, GPR27, LAMB1, LZTS1,
NEUROG3, NPAS1, ATXN7L3B, SNX2, NMU, LVRN, FNDC10, SLC44A3, ELOVL7, TCF24, RNF144B, PRR14L, DPY30, USP26, STK31, FRMD8P1, LINC00308, NT5C, MAGEL2, APOL1, SFXN2, ZNF154, TINAGL1, SFT2D3, FGFR2,
DKFZP434A062, ALPG, LOC100286922, B3GNT8, MFAP5, PHPT1, SLC6A1, C11orf16, NOS1AP, ZNF581, ZNF662, CT62, BAIAP3, MOSPD3, HMX1, NANOS2, ZDHHC19, NNMT, SOCS3, TMEM101, CD151, NAT14, CLDN10, TCL6, SPMIP5,
PSAPL1, ZNF79, SLC22A8, DTX2P1-UPK3BP1-PMS2P11, LYZL4, GSC, PLBD2, AKAP7, DCAF12L1, ERBB4, GPR45, EFNA2, F2, GP5, MDK, SLC34A2, PRMT9, GLIS3, SLC1A3, LOC100506122, FIS1, BZW2, DLX3, NEU1, CDKN2AIP,
ATP11A, REEP4, KCNQ1OT1, PRODH, CYP1A1, ARMCX2, BPIFB6, MXRA8, CNGA4, GDPD5, VWA7, BABAM2, WFIKKN1, PSAT1, NOSIP

Low expression (204):
PTGR3, XAGE3, PSMG3, SLC27A5, TRIM4, TSHZ1, C20orf173, ALKBH2, INO80, RAP2C, XIAP, ABHD2, SNRNP40, LRRC14, RAB8A, ELOVL6, TLNRD1, AK2, AMN1, BLOC1S6, ASB7, AKAP11, LOC100507217, EAF1, CMTR2,
NAT8B, GOLGA1, MADD, SF3A3, AKNA, MORC3, DENND6A, CSNK1G2, YJU2B, OTUD6B, SPG21, ZNF436, C3orf80, CARD8, BARD1, VPS33B, POLG, B3GALT2, ARL13B, TRIM65, EEIG2, FBXO9, EFL1, WDR76, ABCE1,
IPO8, MAGEB18, DNAJC17, PFKFB1, TRIB3, GNA12, DCK, ABHD5, FGF22, KLHL35, SIM1, HMGN4, STK39, PSPH, ZBTB14, SCT, MRPL46, PSMD5, HAR1A, NUDT6, ZC3HAV1, ZNF135, SAP30, DCUN1D4, SLC35D1,
ULK3, SCFD2, SRP72, DNAAF5, MSH4, CREG2, STAMBPL1, PDIK1L, MPPED2, MRPS11, QTRT2, DIS3L, SRR, AKIRIN2, TBR1, DPY19L1, HERC2, PPM1L, TAP1, LY6G5C, TLX1, GNAT2, CACTIN, INTS1, INTS6,
MAPRE2, EIF3B, MYSM1, WDR44, MAN2C1, URB1, PLP2, LRP8, RNASEH1, CCDC93, CTSF, VPS26C, UBA6, CYB5R4, STX11, TTL, UBE2L6, PRDX5, OLFM4, FEM1A, KLHL28, ADAMTS18, RUFY3, DPP7, RIMOC1,
POLD3, LOC100270804, PSMA5, EIF2S1, AP4E1, POLR1F, COX20, PIK3R1, C1orf52, SSX2IP, ZNF280D, PPP1R18, NSD1, AIRIM, NFKB1, AKR1D1, LARP1B, LDLR, TLE5, NUDT1, NIPA1, KAT8, ARID1B, KLHL2, NAA50,
LRR1, TEKT2, ZNF621, ALDH3A2, LINC00518, BKGD, PRPF38B, CSNK1A1, S100PBP, ATP6V0A2, UBB, MACIR, PLEKHA8P1, IFRD1, ZNHIT6, ATP11B, MCUB, SUMO3, MYH13, HSD17B12, CERK, MTO1, SEC23A, SLC20A1, CD99,
EMC10, LOC100289092, MIMS1, LILRB1, ZFAND2A, ZNF514, DCLRE1B, BST1, PARP6, KLHL20, CRTC3, FHOD1, MEIS2, ZFP91, BCL10, OGFOD1, PODNL1, PXK, GLRX2, SYNE3, ACAP2, MRM2, DPP6, SDR9C7, TRAPPC14,
RAB11A, TRPM7, PTBP1, NANP
